FAR/SIP/STRIPAK complex
Schizosaccharomyces pombe, Gene Ontology annotations

A conserved protein phosphatase type 2A complex which contains a protein phosphatase type 2A, a protein phosphatase regulatory subunit, a striatin, an FHA domain protein and other subunits (at least six proteins). In fission yeast this complex negatively regulate the septation initiation network at the spindle pole body.

Identifier: GO:0090443
Synonyms: SIN inhibitory phosphatase (SIP) complex; SIN inhibitory phosphatase complex; SIP complex; striatin interacting phosphatase and kinase complex
Parent terms: is a protein-containing complex
Aspect: cellular component
Evidence codes: EXP inferred from experiment; IBA biological aspect of ancestor; IDA direct assay; NAS non-traceable author statement

Genes annotated directly (6):
- csc1 (FHA domain-containing protein): part of, IDA PMID:22119525; EXP PMID:22682253; NAS PMID:38865179
- csc2 (FAR complex subunit Csc2): part of, IDA PMID:22119525; EXP PMID:22682253; NAS PMID:38865179; IBA
- csc3 (WD repeat-containing protein): part of, IDA PMID:22119525; EXP PMID:22682253; NAS PMID:38865179; IBA
- csc4 (protein Csc4): part of, IDA PMID:22119525; NAS PMID:38865179
- paa1 (serine/threonine protein phosphatase PP2A scaffold subunit Paa1): part of, IDA PMID:22119525; NAS PMID:38865179
- ppa3 (protein phosphatase type 2A): part of, IDA PMID:22119525; NAS PMID:38865179; IBA
